# histidine-tRNA ligase activity

Organism: Arabidopsis thaliana
Source: Gene Ontology annotations
Aspect: molecular function
Evidence codes: IBA biological aspect of ancestor; IEA electronic annotation; ISS sequence or structural similarity

Catalysis of the reaction: ATP + L-histidine + tRNA(His) = AMP + diphosphate + L-histidyl-tRNA(His).

Genes annotated directly (3):
- AT3G02760 (Class II aaRS and biotin synthetases superfamily protein): enables, IEA; IBA
- AT5G03406 (Class II aaRS and biotin synthetases superfamily protein): enables, IEA; IBA
- HRS1: enables, IEA; IBA; ISS PMID:9684861

Identifier: GO:0004821
Synonyms: histidyl-tRNA synthetase activity
Parent terms: is a aminoacyl-tRNA ligase activity
